Organism: Homo sapiens
Source: Harmonizome dataset GAD Gene-Disease Associations
Set type: disease
Association: gene-disease associations curated from genetic association studies
Measurement: genetic association by data aggregation from genome-wide association and other genetic association studies

Genes (8):
CNR1, GABRG2, GJA1, IL1B, SCN2A, SLC4A3, SLC9A1, SLC9A3

Gene list: febrile seizures
Febrile seizures are convulsions induced by a fever in infants or small children and are generally characterized by loss of consciousness and tonic-clonic movements. Most febrile seizures last a minute or two. (Human Phenotype Ontology, HP_0002373)
